cerebellar molecular layer formation
Homo sapiens, Gene Ontology annotations

The process that gives rise to the cerebellar molecular layer. This process pertains to the initial formation of a structure from unspecified parts. The molecular layer is the outermost layer of the cerebellar cortex. It contains the parallel fibers of the granule cells, interneurons such as stellate and basket cells, and the dendrites of the underlying Purkinje cells.

Identifier: GO:0021688
Parent terms: is a anatomical structure formation involved in morphogenesis; part of cerebellar molecular layer morphogenesis; part of cerebellar cortex formation
Aspect: biological process
Evidence codes: IEA electronic annotation; ISS sequence or structural similarity

Genes annotated directly (1):
- DLL1 (delta like canonical Notch ligand 1): involved in, ISS; IEA
